Organism: Homo sapiens
Source: Orphanet rare diseases and associated genes

Associated genes (1):
- TGFB1 (transforming growth factor beta 1): disease-causing germline mutation(s), PMID:20301335

Disease: Camurati-Engelmann disease
Camurati-Engelmann disease (CED) is a rare, clinically variable bone dysplasia syndrome characterized by hyperostosis of the long bones, skull, spine and pelvis, associated with severe pain in the extremities, a wide-based waddling gait, joint contractures, muscle weakness and easy fatigability.
Identifier: ORPHA:1328
Parent terms: is a Primary bone dysplasia with increased bone density
